Organism: Mus musculus
Source: Gene Ontology annotations
Aspect: biological process
Evidence codes: ISO sequence orthology

Genes annotated directly (3):
- Mapk14 (mitogen-activated protein kinase 14): involved in, ISO
- Mapk3 (mitogen-activated protein kinase 3): involved in, ISO
- Mapk8 (mitogen-activated protein kinase 8): involved in, ISO

Further genes annotated to more specific terms (24):
Acr, Adcy1, Adcy2, Adcy3, Adcy4, Adcy7, Adcyap1, Adora2b, Adrb1, Akap5, Cacna1c, Cacna1d, Calca, Drd1, Ghrhr, Gnal, Guca1a, Hpca, Lhcgr, Nf1, Orai1, Stim1, Timp2, Vipr2

GO term: positive regulation of cyclase activity
Any process that activates or increases the activity of a cyclase.
Identifier: GO:0031281
Synonyms: up regulation of cyclase activity; up-regulation of cyclase activity; upregulation of cyclase activity
Parent terms: is a positive regulation of catalytic activity
Child terms with annotated genes: positive regulation of guanylate cyclase activity (2); positive regulation of adenylate cyclase activity (22)
